Organism: Homo sapiens
Source: Rat Genome Database Pathway Ontology annotations
Evidence codes: TAS traceable author statement

Genes annotated directly (3):
- SLCO1B1 (solute carrier organic anion transporter family member 1B1): TAS PMID:17253883
- CYP2C9 (cytochrome P450 family 2 subfamily C member 9): TAS PMID:17253883
- CYP3A4 (cytochrome P450 family 3 subfamily A member 4): TAS PMID:17253883

Pathway: nateglinide pharmacokinetics pathway
The pathway of processing - absorption, distribution, metabolism or elimination - of nateglinide. The drug is used as an inhibitor of ATP-dependent potassium channel. By blocking the channel it stimulates insulin secretion to lower blood glucose level. Genetic variations can result in changes in the availability of the drug.
Identifier: PW:0000727
Parent terms: is a anti-diabetic drug pathway
